Nem1-Spo7 phosphatase complex
Caenorhabditis elegans, Gene Ontology annotations

A protein serine/threonine phosphatase complex that is involved in nuclear envelope organization, and contains proteins known in budding yeast as Nem1p and Spo7p.

Identifier: GO:0071595
Parent terms: is a protein serine/threonine phosphatase complex; is a membrane protein complex; part of nuclear outer membrane-endoplasmic reticulum membrane network
Aspect: cellular component
Evidence codes: IBA biological aspect of ancestor; IEA electronic annotation; ISS sequence or structural similarity

Genes annotated directly (2):
- nepr-1 (Nuclear envelope phosphatase-regulatory subunit 1 homolog;Transmembrane protein 188): part of, IEA; ISS; IBA
- cnep-1 (CTD nuclear envelope phosphatase 1 homolog): part of, ISS
